microRNA set: CRISPLD1
Species: Homo sapiens
Database: miEAA, NPInter mature

microRNAs (27):
hsa-miR-1183, hsa-miR-576-3p, hsa-miR-330-3p, hsa-miR-524-3p, hsa-miR-767-3p, hsa-miR-195-3p, hsa-miR-1277-3p, hsa-miR-374a-3p, hsa-miR-200b-3p, hsa-miR-374b-3p, hsa-miR-380-3p, hsa-miR-424-3p, hsa-miR-30e-3p, hsa-miR-29b-2-5p, hsa-miR-520d-3p, hsa-miR-338-3p, hsa-miR-29a-3p, hsa-miR-513a-3p, hsa-miR-3167, hsa-miR-429, hsa-miR-548g-3p, hsa-miR-876-3p, hsa-miR-200c-3p, hsa-miR-4263, hsa-miR-302c-3p,
hsa-miR-29c-3p, hsa-miR-16-2-3p
